Organism: Mus musculus
Source: Enrichr library ChEA 2022
Set type: target genes near binding peaks of a transcription factor in ChIP experiments
Resource: https://maayanlab.cloud/chea3/

Genes (1430):
Fam107b, Osbp, Slc7a11, Acsbg2, Ptgs1, Cxcl16, Rps27, Ahnak, Ccl8, Prss35, Cimap1d, C1qb, Tex261, Sh3pxd2a, Polr3k, Dsg4, Creb1, Alkbh5, Cd46, Usp47, Fpgs, Xpnpep3, Pcbp4, Scn1a, Vipr2,
Lce3a, Capn2, Slc16a2, Ubr5, Sox2, Hoxd8, Cited2, Nat14, Rbmxl2, Rnf39, Leo1, Ctsf, Krt19, Cacnb4, Cd200, Nit2, Krtap12-1, Hnrnpl, Pou4f1, Bzw1, Apobec1, Mtpn, Cachd1, Cttn, Copg2,
Lrrc24, Ncoa4, Slc18a2, Ppp2r3a, Lsm11, Sap25, Rnf44, Palld, Mrpl24, Pnpla3, Pm20d1, Ubtd2, Bcam, Slamf7, Cd36, Tmem79, Bst2, Cpped1, Npvf, Atp1b1, Tspan1, Glrx5, Fscn1, Sec24d, Fabp1,
St3gal6, Col4a1, Tubb1, Prx, Ston1, Jam3, Rbm28, Tapbp, Mnt, Krt80, Rnf38, Cdh6, Mars2, Stat3, Nsun3, Nherf1, Rapgef6, Capn12, Mfng, Fbxl14, Tspan33, Rpf2, Ss18, Cdk4, Hs6st3,
Apoa5, Vwde, Slc25a4, Dsg3, Usp25, Qrich1, Prr11, Nudt16l1, Ogn, Tspan5, Sat1, Notch2, Pcgf2, Nat1, Cr1l, Gipr, Fgfbp1, Pck2, Rnf138, Homer2, Ccl24, Ift56, Sec14l5, Slc17a1, Nsg2,
Krt31, Egr4, Surf6, Rarres2, Dyrk3, Eef1d, Gal3st1, Rpl6, Wwp1, Lcn8, Lgals2, Rrp1b, Dyrk4, Sparcl1, Efr3b, Sec61a1, Otop3, Crygc, Lcn6, Tmprss6, Dym, Med20, Dync2li1, Gata3, Rasgrp4,
Morn2, Spatc1, Scgb1a1, Emp3, Slc4a10, Dbnl, Tram1, Cul1, Ston2, Ube4b, Whamm, Eif3e, Mfsd2b, Smad2, Crp, Wif1, En2, Acta1, Btbd3, Cdh4, Plac1, Lbx2, Nrn1, Tex9, Fbll1,
Derl3, Eif3l, Taf7, Wdr64, Iah1, Sema4d, Spata2l, Clcnka, Fads1, Stra8, Arid3a, Trpm3, Adamts19, Celf5, Slc7a9, Gkap1, Sf3b5, Cand2, Pgam5, Parm1, Exoc7, Trim71, Plod3, Slc2a1, Il13,
Cd99l2, Lman2, F13a1, Slc9d1, Prmt8, Gpsm1, Emilin2, Ccdc112, Fam20a, Myc, Zfp14, Sec61g, Fndc3a, Hoxb13, Setd2, Gins2, Thpo, Snrpb2, Msh2, Ash2l, Mdfi, Zbtb7c, Senp7, Ndp, Tmem204,
Sulf1, Crhr2, Hsd17b3, Il1rn, Trat1, Fzd4, Rcor1, Rab37, Sorl1, Hopx, Timp1, Phgr1, Cox7a2, Gas2, Haus5, Acot13, Elavl4, Gp2, Ankrd13b, Mgam, Zfp42, Cwc22, Cd40lg, Ndufa6, Hspa5,
Tbc1d10a, Ccnl1, Itgb3bp, Il31, Cacnb1, Pdcl, Chrnb3, Gtf2h4, Ccr9, Rcan1, Rcn1, Prr5l, Carhsp1, Atg4c, Nfat5, Slc22a13, Olig2, Irak4, Tcf19, Mri1, Aph1b, Gtf2b, Gprc5a, Slc35b3, Ankrd26, Uck1,
Klc4, Gbgt1, Lbp, Tmem80, Cldn3, Ido1, Chchd2, Mpv17l2, Tubgcp2, Phc2, Adora2a, Fam53c, Agtrap, Rhot1, Poldip2, Nom1, Nvl, Med30, Rad54l, Plek, Atp2c2, Slc22a8, Slc16a4, Ccdc159, Inpp5k,
Fam133b, Rnf148, Gtpbp3, Trmt2a, Osgin1, Atic, Th, Kcnf1, Plce1, Ttc22, Slc25a39, Slc16a14, Sh2b1, Aff4, Mat1a, Lpcat3, Asrgl1, A4gnt, Hmgn1, Pcdhga5, Nras, Gmeb1, Dkk4, Cbx6, Apoa4,
Tars2, Pak1, Pld2, Hacl2, Adamts12, Samd12, Grap2, Hpse2, Vrk2, Fam131b, Lgr5, Fbxo33, Bcl3, Ly6g5c, Ccnt1, Gfral, Stx7, Aamp, Ccdc120, Chuk, Ptgds, Dock11, Rasgrp2, Las1l, Asxl1,
Pabpc4, Stac2, Mtss1, Snapc2, Pabpc5, Pigg, Ing3, Cadm1, Prdm8, Ptges3, Gprc5c, Rit1, Pgr, Acot6, Ddi2, Apobec2, Bcar3, Crybb1, Tmem60, Map3k5, Serf2, Naglu, Plekhf2, Efhb, Irx6,
Trmt1, Lima1, Tmem232, Cacna1s, Lct, Myh13, Hps5, CES3, Actn3, Elane, Notch3, Svop, Pramex1, Akap1, Ttn, Slc30a5, Vmac, Slc8a1, Actr3b, Hif3a, Nhs, Hoxb7, Hes1, Stx17, Aggf1,
Prtn3, Plekha4, Ehmt1, Mpg, Eif2ak3, Necap1, Mrs2, Rsbn1, Trim28, Wdr93, Ccdc87, Pknox2, Efnb1, Lrrk1, Lmln, Ncapd3, Cnpy2, Rngtt, Synpr, Gcm1, Grp, Ttbk1, Chrm4, Rbpms, Spaca3,
Kdm3b, Stra6, Cox6c, Tjp2, Ahcyl1, Katnal1, Cxadr, Palm, Cdnf, Cycs, Edem2, Dact2, Rnf7, Usp12, Rbpms2, Snrpa, Gtpbp1, Gpr162, Pmm1, Hsd17b2, Arhgef18, Ldhal6b, Nrp2, Tpr, Crybb3,
Klf14, Prnp, Hoxc5, Trpm8, Ogg1, Rint1, Tshz3, Mrpl1, Secisbp2l, Aptx, Oaz3, Uhrf2, Rnf220, Sumo1, Itgb1bp2, Pepf, Exosc1, Cdc42bpb, Apbb3, Arpc5l, Khk, Taf7l, Capza1, Tbx20, Cartpt,
Top2b, Fxyd5, Klk13, Erlin1, Adamts13, Topbp1, Gypc, Rpp38, Lrrc27, Nusap1, Hdhd3, Krtap1-3, Coro1b, Atp13a4, Sik2, Col4a5, Rlim, Sncb, Spcs3, Cyc1, Decr1, Hace1, Ccnb2, Ptprd, Adamts6,
Usp31, Osbpl1a, Chrnb2, Plcxd2, Tfrc, Arhgef16, Nthl1, Sdk2, Stc1, Akap3, Lonp1, Copz1, Coro1a, Pcsk4, P4hb, Nacc2, Clec5a, Ppp2r1b, Tmem151a, Hspbp1, Hspb3, Cacng3, Glo1, Cdo1, Pcdhb3,
Cdc42ep2, Prdm14, Efhd2, Adamts8, Mnat1, Enah, Cyb561d1, Laptm5, Slc36a2, Zgpat, Phf1, Tppp, Enc1, Armcx1, Rgma, Crybg3, Dyrk1a, Nkx6-3, Aqp6, Fmn1, Lysmd4, Hat1, Uso1, Megf8, Gmpr,
Spef2, Braf, Runx1, Xrcc5, Apobec4, Lcmt1, Atp10a, Kcnmb1, Tll2, Met, Nufip1, Bcl2l12, Sh2d4b, Gbp2b, Ppp1r14b, Runx1t1, Mapt, Impg1, Ncoa2, Btn1a1, Il5ra, Rsu1, Tomt, Lmx1a, Rnf10,
Hsd17b14, Scn11a, Dkk3, Slc27a6, Kcna6, Slc37a2, Eif4g3, Col7a1, Nrap, Cabp5, Arhgap11a, Gtf2f2, Ece2, Ptpdc1, Myh7b, Camk2g, Hspb9, Gjd2, Mrps35, Zmynd11, Fam13a, Iqgap3, Perp, Enpp7, Mlana,
Ak2, Gldc, Cth, Rftn2, Ppm1h, Slc12a7, Nphp3, Upk2, G3bp2, Mapkap1, Sfi1, Gimap8, Rnase10, Clspn, Dera, Rwdd1, Tnfrsf11b, Grwd1, Sln, Pcdh1, Cdc5l, Rsad1, Dct, Actbl2, Wdr33,
Esco1, Tmem223, Fam53a, Ash1l, Rgs14, Elmod2, Maf, Yipf7, Srd5a2, Hrnr, Prpsap1, Slc6a8, Puf60, Psmc5, Lasp1, Rpl7, Pcbd2, Zdhhc11, Ache, Kcnk13, Traf6, Txk, Hcst, Crct1, Ddx56,
Tatdn3, Nr2f2, Pigp, Cenpb, Ptprh, Zmpste24, Nup98, Nmbr, Hoxb1, Ythdf2, Panx1, Bcl2, Acrbp, Dhx35, Tmem161a, Mt3, Cep350, Sh3bp4, Epc1, Bmpr2, Gls, Ttc32, Ptpn6, Gimap7, C1galt1,
Gpr137, Pcdh9, Syt14, Gmip, Eya2, Zbtb41, Tspan13, Rnf11, Bckdk, Tex101, Mrgprx2, Ell3, Il18, Cacnb3, Cald1, Scube2, Ints3, Tsga10, Maged2, Mtpap, Lsm4, Ska1, Ppp1r3b, Tbcc, Arhgap15,
Ube2s, Txnip, Lair1, Pan2, Rdh14, Mlh3, Cx3cl1, Tnni1, Gzma, Hyi, Cacna1i, Tmie, Arhgap1, Dpysl5, Acot8, Csad, Sipa1l2, Rtf1, Yme1l1, Pik3cd, Clstn1, Rit2, Cd300e, Tinagl1, Gna12, Cd80,
Slitrk4, Atp8a1, Nav3, Chrna10, Nf1, Best3, Wasf3, Clstn3, Krcc1, Klc1, Ptpn12, Hsd17b13, Hmx2, Ctnnal1, Coxfa4, Pcca, F2rl2, Zdhhc19, Slc2a7, Musk, Armcx6, Lum, Plxnd1, Stk25, Adora1,
Nek11, Fktn, Ufc1, Slc13a1, Cox6a1, Zfp36l1, Fbxl18, Igbp1, Kctd2, Megf6, Mthfd1l, Ppm1g, Hdac6, Vps13d, Gnaq, Ccnb1, D2hgdh, Wdr62, Sfxn2, Nmu, Ddx18, Lysmd3, Naaladl1, Atp6v1e2, Tmem97,
Ensa, Dact3, Lca5, Syt16, Atp6v1h, Neurod4, Gstt1, Polr2j, S1pr4, Krt86, Slc45a2, Hmgcs2, Atxn7l2, Cep63, Traip, Ncam1, Cldn17, Ttc27, Notum, Zfpm1, Trim69, Snap91, Nr1h4, Lamp1, Pdf,
Cstf2, Ywhab, Pde8a, Hrh4, Atp10d, Tbc1d19, Ipmk, S100a16, Sh3bp1, Tcf4, Gins3, Tnfaip8l3, Sema6b, Dok3, Adam33, Mtif2, Ttc1, Tinag, Abca5, Polr2f, Prr15l, Tmed9, Crlf1, Use1, Eya1,
Itm2c, Cs, Calr, Ibtk, Glis3, Adh5, Fam181b, Slc1a1, Drg1, P2rx2, Ngfr, Prr14, Mpv17, S100z, Tlk1, Tff2, Fstl4, Ambn, Snx8, Ncs1, Ahi1, Usp19, Amotl1, Dram1, Slc29a2,
Kat2a, Dlx4, Sphkap, Tigd4, Cbln2, Psrc1, Ccdc88c, Kpna2, Cox8a, Wdr45, Serpinf1, Mex3d, Rnf14, Tcf7, Tnrc18, Got2, Rbbp7, Cd244a, G6pc3, Enpp5, Kcnh4, Klhdc2, Sos2, Lgals3, Cacna1d,
Gigyf1, Cdc42ep1, Mboat2, Cdc34, Fbxo43, Nsun2, Ctxn3, Man1c1, Appl2, Thap3, Cenpe, Osbpl8, Mcm4, Pdpn, Pik3r5, Rp1, Lrtm2, Npc1l1, Crlf2, Rrbp1, Tigd2, Matn3, Fbxl5, Ubiad1, Alpk3, Mak,
Chrna1, Fam76a, Dkk2, Elk4, Fsd1, Rln3, Phex, Tuba1c, Hsd17b4, Nfatc2ip, Vegfa, Rabgap1l, Actr6, Tecta, Lrba, Serpinc1, Gbx2, Pbld1, Msln, Cct7, Ech1, Slc15a3, Samd4b, Cabp2, Mrps30,
Rmnd5a, Hmgb4, Ngef, Acot1, Smarcc2, Gtsf1, Nol4, Spocd1, Ddx41, Ctr9, Gpam, Ergic3, Brsk1, Eml4, Spata16, Helt, Ptger1, Cdca7, Ypel3, Clec10a, Megf9, Rnf144a, Adcy1, Zyg11a, Pdrg1,
Itih2, Mtg1, Dcxr, Ndufs2, Fbxl19, Tmco2, Trim40, Mpi, Il31ra, Zfand2a, Wdr86, Rgs20, Cdk20, Cnot7, Fgf10, Kctd6, Nr3c2, Arhgef17, Urb2, Tsga13, Ddrgk1, Camk1g, Clec7a, Pear1, Lpar3,
Fut9, Il10, Csnk2a2, Ndufa2, Colq, Galr1, Slc5a12, Liph, Atad2b, Abca9, Fpr3, Dydc2, Gnl1, Klf3, Fggy, Pef1, Cacng7, Tmem184a, Slc26a1, Dnajb8, Rpe, Snrk, Pcdhga1, Antxr1, Dnajc3,
Safb, Padi4, Dmd, Zbtb46, Csf2ra, Cpap, Ifitm1, Dctn4, Tspan10, Ifit2, Nans, Plac8l1, Cc2d2a, Ttc3, Itgax, Msh6, Atr, Smcp, Echs1, Rbak, Aqp11, Mboat4, Tmem171, Sigirr, Fam78b,
Kbtbd4, Slc39a1, Krt23, Ptprm, Cryba1, Opn5, Srcin1, Trmt2b, Fshb, Plrg1, C1qc, Sft2d3, Hemgn, Epn1, Rbm5, Ddr1, Gpn3, Sntg1, Tnfrsf25, Igfbp2, Prdm15, Fbxo3, Sprr2g, Nmnat2, Abca1,
Slit1, Abcd1, Ubac1, Myt1, Sh3bgrl2, Efnb2, Adam10, Pccb, Tmem44, Sprr4, Timm17a, Mlycd, Psmd5, Srpk2, Fam149a, Esyt3, Myh14, Tctn1, Chrna5, Polr3d, Dppa2, Ubb, Cpox, Nphp1, Acsbg1,
Acsl4, Atrip, Nova2, Slco4a1, Cldn8, Tulp4, Bnip2, Appbp2, Ap1g2, Sfmbt2, Ercc5, Exosc9, Setd7, Gc, Serpina6, Sncaip, Hmgn5, Calu, Rnf41, Maml3, Nono, Dnajb4, Cdc42ep3, Fam110a, Mis12,
Fastkd5, Il18bp, Clcn7, Cast, Rtbdn, Wbp11, Smyd1, Evi5l, Pcdhb6, Cic, Ddx55, Cln5, Abhd14b, Tlr2, Atp6v0d2, Eno3, Rnf167, Nipsnap1, Slc6a2, Cdk5rap2, Acadvl, Chtf8, Tmem50b, Ak1, Cd5l,
Commd1, Oxa1l, Vps52, Ntrk3, Psen2, Bmp8a, Foxb1, Rundc1, Tnfrsf9, Tle1, Hfe, Rnf214, Sbno1, Igsf10, Gucy1a2, B2m, Ppef1, Rab3b, Igfbp6, Lin52, Mapk1ip1l, Ifna5, Tnfsfm13, Sun2, Cog8,
Pygo1, Akirin1, Fbxw11, Atn1, Vcan, Stx19, Atf2, Capsl, Mpz, Abca3, Mitf, Cbs, Vtcn1, Dok5, Otp, Hspa8, Galk1, Pfn3, Trim62, Ndufs4, Zfand3, Lipc, Tbx4, Mybbp1a, Crygb,
Agap3, Chst1, Cotl1, Pcdhga2, Pla2g6, Snx1, Arhgap40, Slc30a9, Tom1, Xpo4, Cxcl1, Rgn, Dpy19l2, Cp, Rnf166, Lyl1, Senp3, Muc6, Tpx2, Sesn3, Amn1, Pank2, Tspo, Tbc1d2, Slc12a6,
Pdzrn4, Dhx57, Igf1, Myb, Mrps12, Ulk1, Mafa, Ankrd55, Spp1, Cldn2, Cidec, Cdkn2c, Wdr17, Rnf133, Plcxd3, Fubp3, Il1r2, Scarb2, Dclk3, Sec11c, Acvr1c, Rpl27, Api5, Trim26, Clec3b,
Asf1a, Trpc4ap, Mrpl22, Rnf168, Pygb, Cnot10, Mrpl3, Arhgap31, Morc1, Srl, Fth1, Lamc2, Ctns, Slc5a9, Smc3, Sh3glb2, Phlda1, Kcnj14, Anks1b, Golph3, Kcnj12, Leng9, Nkapl, Umod, Rims1,
Marveld1, Nps, Rps6kb1, Casp9, Btrc, Mapk1, Icmt, Cdh3, Opa1, Zbtb22, Spsb1, Glrx3, Yars2, Sall1, Rnps1, Calcoco1, Tmem132a, Ccdc42, Ldha, Scn1b, Capn3, Ttk, Bud31, Nxt1, Urb1,
Degs1, Tnni3k, Nkd2, Spink14, Plekhg4, Nfyb, Adamdec1, Fam168b, Fcho1, Dpy30, Flrt3, Muc5b, Ate1, Odc1, Atp7a, Prcc, Hgd, Tagln2, Lrp6, Nubp1, Kcne4, Lig3, Htr7, Spry2, Dcn,
Plekhf1, P4ha3, Tnfsf10, Vwce, Cdk5r2, Nfkbia, Tbc1d13, Rad51ap2, Lta, Wdr18, Rcbtb2, Acss3, Pih1d1, Muc13, Pik3cb, Fos, Scart1, Ggps1, Magoh, Otc, Lrrn4cl, Mif4gd, Adprh, Ntsr2, Osbpl5,
Rpl13a, Aloxe3, Stxbp5, Jarid2, Sds, Pllp, Pgam1, Ptma, Spag8, Git2, Usp30, Birc7, Fzd2, Svopl, Chrnb4, Doc2a, Gch1, Pkdrej, Arid1b, Setbp1, Gap43, Cnnm2, Gpr19, Galr3, Spata4,
Ddx24, Mphosph6, Pcdhac2, Cbx2, Entpd5, Fam98b, Esr1, Denr, Parp9, Eef2k, Cox11, Sf3b1, Flcn, Tnk1, Prss50, Col5a1, Cnnm3, Adamtsl4, Ccl28, Zscan20, Nr2f6, Stat1, Bclaf1, Pou4f3, Plekhg5,
Kif20a, Hoxb3, Lias, Jup, Prima1, Mapkapk2, Unc13c, Mrps21, Csrnp1, Scin, Cyb5r3, Atm, Hipk3, Gbp3, Kdelr2, Treml4, Crygs, Slc25a44, Il4, Ift52, Rpl7l1, Galnt14, Rps4l, Gas2l3, Ccdc30,
Bckdha, Eme2, Il2ra, Sharpin, Naa16, Lypd6b, Ndufb10, Extl1, Ngly1, Sigmar1, Mos, Cdhr4, Idh3b, Kcna5, Svip, Zcrb1, Nadsyn1, Zbtb9, Hsd17b11, Hrct1, Gpx1, Fahd2a, Lgsn, Smap2, Bphl,
Vegfc, Cimip2b

Set: SOX2 22085726 ChIP-Seq NPCs Mouse
Study: PMID:22085726
